# Mucopolysaccharidosis VII. Sly Syndrome

Organism: Homo sapiens
Source: SMPDB, Enrichment Map gene sets

Genes (16):
- PGM1 (phosphoglucomutase 1)
- GYS2 (glycogen synthase 2)
- HK2 (hexokinase 2)
- AGL (amylo-alpha-1,6-glucosidase and 4-alpha-glucanotransferase)
- GPI (glucose-6-phosphate isomerase)
- SI (sucrase-isomaltase)
- UGP2 (UDP-glucose pyrophosphorylase 2)
- UGDH (UDP-glucose 6-dehydrogenase)
- GBE1 (1,4-alpha-glucan branching enzyme 1)
- PGM2L1 (phosphoglucomutase 2 like 1)
- MGAM (maltase-glucoamylase)
- GCK (glucokinase)
- AMY1C (amylase alpha 1C)
- PYGL (glycogen phosphorylase L)
- GUSB (glucuronidase beta)
- UGT2B11 (UDP glucuronosyltransferase family 2 member B11)

Identifier: SMP0000556
